medial flaring of the eyebrow
Homo sapiens, Harmonizome dataset HPO Gene-Disease Associations

An abnormal distribution of eyebrow hair growth in the medial direction. (Human Phenotype Ontology, HP_0010747)

Link: http://compbio.charite.de/hpoweb/showterm?id=HP:0010747
Set type: phenotype
Association: gene-phenotype associations by mapping disease genes to disease phenotypes
Measurement: association by data aggregation

Genes (21):
TRIM32, BBS4, APTX, BBS2, BBS10, BBIP1, BBS12, CEP290, BBS7, WDPCP, BBS5, MKKS, BBS9, MKS1, ARL6, LZTFL1, BBS1, IFT27, SDCCAG8, NPHP1, TTC8
